decreased urine albumin level
Rattus norvegicus, Rat Genome Database, Mammalian Phenotype annotations

less than the normal amount of albumin in the urine

Identifier: MP:0005540
Synonyms: decreased albumin excretion; decreased albumin in urine; reduced albumin excretion
Parent terms: is a decreased urine protein level

Genes whose perturbation gives this phenotype (9):
- Nox4 (NADPH oxidase 4): PMID:26644237
- Add3 (adducin 3): PMID:32029431
- C3 (complement C3): PMID:30256128
- Plekha7 (pleckstrin homology domain containing A7): PMID:25136115
- Shc1 (SHC adaptor protein 1): PMID:27270176
- Mmp9 (matrix metallopeptidase 9): PMID:37423509
- Rag1 (recombination activating 1): PMID:23364523
- Cd247 (Cd247 molecule): PMID:24343121
- Sh2b3 (SH2B adaptor protein 3): PMID:25776069
